Set: NEUROD2 human tf ARCHS4 coexpression
Species: Homo sapiens
Database: Enrichr library ARCHS4 TFs Coexp
Set type: genes whose expression correlates most with the named gene across public RNA-seq samples
Resource: http://amp.pharm.mssm.edu/archs4

Genes (299):
ABC7-42418200C9.1, ABL2, AC006509.7, AC008686.1, AC073055.2, AC073065.3, AFMID, AHDC1, ALG14, ANK3, ANKS1B, AP1M1, APOBEC3D, APOOL, ARHGEF26, ARID3A, ARL10, ATAD3C, AVL9, BCDIN3D, BMPR1B, BPNT1, BTBD19, BTBD7P1, BTBD9,
BTN3A2, C10orf67, C4orf36, CA5A, CACNA1A, CACNA1D, CACNG2, CADM1, CAMK2B, CCDC170, CCNI2, CD47, CEBPZOS, CELF4, CELF5, CEP41, CEP43, CHST12, CHST5, CLIP1, CNDP1, CNKSR2, CNNM2, CNOT6L, CNR2,
COA8, COMMD4, CPEB1, CSMD1, CTD-2062F14.2, CTD-2299E8.1, CTD-2521M24.4, CXCL14, DCUN1D3, DISP2, DNASE1, DNMT3A, DOCK7, DPP6, DPPA4, EEF1A1P31, EI24, ELAVL3, EMX2, EYA1, FADS3, FAM124A, FAM184B, FBXL18, FGF23,
FKBP9P1, FLRT2, FLVCR1, FOXD4, FOXP1, GABBR2, GBP1P1, GCM1, GDPGP1, GFOD1, GJD2, GMFB, GNRHR2, GON4L, GPLD1, GPM6A, GPR35, GPR85, GTF2H5, GTF2IP13, HEPACAM, HLA-DQA1, HMGN1P14, HNRNPA1P40, HNRNPA1P54,
HOOK3, HS3ST1, HSPA4, HTATSF1P1, IRF2BPL, KCNJ15, KCNJ2, KCNJ3, KLLN, KSR2, LCMT2, LIN52, LIPH, LMOD3, LPAR4, LPIN3, LRAT, LRRC69, LRTM1, LYPD4, MACC1, MAFF, MARCKSL1P2, MARVELD2, MARVELD3,
MAST4, MAVS, ME2, MEMO1, MIX23, MIXL1, MLLT3, MMAB, MOGAT3, MORC2, MPPED1, MROH7, MSX1, MTATP6P2, MTCO2P22, MTCYBP18, MTHFD2P1, MTND4P24, MYLK3, MYO10, MYO15A, NABP1, NDP, NDUFV3, NEDD4L,
NEDD9, NEGR1, NEK8, NEUROD1, NOG, NPFFR1, NPM1P40, NTNG1, OXA1L, PAQR7, PAQR8, PCDH9, PCDHB1, PCDHGA10, PCNX2, PDE11A, PDGFA, PDZD7, PGBD4, PGBD5, PIAS2, PIPSL, PLCE1, PLD5, PLEKHA3,
PPARA, PPIAL4G, PPM1K, PRRG3, PRRT2, PSG2, PTGIR, RAB12, RAD52, RAD54L2, RBFOX3, RBM22P2, RGS12, RHD, RHOXF2B, RIC3, RIC8B, RILPL1, RNF122, RNF150, RNF168, RNF24, RNFT2, RP11-10O17.1, RP11-113I24.1,
RP11-126O22.1, RP11-154D6.2, RP11-179A10.2, RP11-229P13.2, RP11-24B13.2, RP11-290O12.1, RP11-292B8.2, RP11-307A17.2, RP11-324H7.1, RP11-325O24.5, RP11-354K4.1, RP11-358L22.2, RP11-43P5.1, RP11-44M6.3, RP11-473P24.2, RP11-484L7.1, RP11-529A4.4, RP11-617J18.1, RP11-628J14.1, RP11-694O4.1, RP11-814E24.1, RP11-93O17.2, RP13-93L13.2, RP3-499B10.3, RP4-569D19.5,
RP5-1000K24.2, RP5-928E24.4, RPGRIP1, RPLP0P2, RPSAP48, RSKR, S1PR2, SCAND2P, SCIN, SCLY, SCN2B, SCUBE1, SDC3, SENP2, SEZ6, SHANK1, SHISA9, SHOX, SINHCAFP3, SIX3, SLC24A2, SLC25A45, SLC25A48, SLC2A4, SLC60A2P1,
SLITRK2, SLITRK4, SLITRK5, SNX22, SP100, SPATA17, SPATA4, SRCIN1, SRGAP1, SSTR2, STAG2, STK33P1, STRIP2, SULT1A1, SUZ12P1, TMEM145, TNFSF13B, TPH1, TRIM13, TRIM41, TRIM72, TSLIG1, TTC28, TTC7B, UBE2W,
UBTFL9, USP27X, USP8, VDAC1P8, VRK3, WIPF2, WIPF3, YIPF4, Z97634.3, ZBTB8A, ZBTB8B, ZC3H8, ZNF121, ZNF26, ZNF302, ZNF333, ZNF397, ZNF414, ZNF419, ZNF557, ZNF585B, ZNF688, ZNG1C, ZSWIM1
